Organism: Danio rerio
Source: FishEnrichr library Phenotype GeneRIF
Set type: genes linked to the term through PubMed papers that mention both

Genes (17):
fgf3, foxi1, fgf1a, itga5, irx4a, pitx3, sox3, bmp2b, pax8, fgf10a, pax2a, dlx3b, fgf10b, bmp5, fgf24, cad, p2rx3a

Set: epibranchial ganglion
